Organism: Canis lupus familiaris
Source: Gene Ontology annotations
Aspect: molecular function
Evidence codes: IBA biological aspect of ancestor; IEA electronic annotation

Genes annotated directly (1):
- PIGV (phosphatidylinositol glycan anchor biosynthesis class V): enables, IBA; IEA

GO term: dol-P-Man:Man(1)GlcN-acyl-PI alpha-1,6-mannosyltransferase activity
Catalysis of the transfer of an alpha-D-mannosyl residue from dolichol-P-mannose to Man(1)-GlcN-acyl-PI, forming an alpha-(1->6)-D-mannosyl-D-mannose linkage. This transfers the second mannose to the GPI precursor.
Identifier: GO:0120563
Synonyms: glycosylphosphatidylinositol-mannosyltransferase II activity; GPI-MT-II activity
Parent terms: is a alpha-1,6-mannosyltransferase activity; is a GPI mannosyltransferase activity
